Organism: Homo sapiens
Source: Enrichr library DSigDB
Set type: genes related to a drug: targets, kinase assay hits, perturbation signatures and literature links
Resource: http://tanlab.ucdenver.edu/DSigDB/DSigDBv1.0/

Genes (14):
AKT1 BCL2L1 CREB1 EHMT2 GMNN MCL1 MDM2 MDM4 MRGPRX1 NPY1R NPY2R NR1H3 PTEN TNF

Gene set: paxilline CTD 00002121
